Organism: Schizosaccharomyces pombe
Source: PomBase single-locus phenotype annotations

Genes whose perturbation gives this phenotype (5):
- hsp104 (heat shock protein Hsp104): hsp104delta (deletion, cell growth assay) PMID:34984977
- mrc1 (claspin): mrc1delta (deletion, cell viability assay) PMID:34984977
- sdh1 (succinate dehydrogenase Sdh1): sdh1delta (deletion, cell growth assay) PMID:34984977
- sec13 (GATOR2-SEACAT complex/COPII-coated vesicle component/nuclear pore outer ring WD repeat protein Sec13): sec13-ds293 (unknown, Not assayed or wild type, cell growth assay) PMID:11821054
- ura4 (orotidine 5'-phosphate decarboxylase Ura4): ura4delta (deletion, cell growth assay) PMID:11821054

Phenotype: sensitive to dimethyl sulfoxide
A phenotype observed in the vegetative growth phase of the life cycle in which cells show increased sensitivity to dimethyl sulfoxide. Cells stop growing (and may die) at a concentration of dimethyl sulfoxide that allows wild type cells to grow.
Identifier: FYPO:0004674
Synonyms: hypersensitive to dimethyl sulfoxide; sensitive to dimethyl sulfoxide during vegetative growth; sensitive to dimethyl sulphoxide; sensitive to DMSO
Parent terms: is a increased sensitivity to chemical during vegetative growth
